microRNA set: Gm13421
Species: Mus musculus
Database: miEAA, NPInter mature

microRNAs (8):
mmu-miR-182-5p, mmu-miR-423-3p, mmu-miR-6921-5p, mmu-miR-134-5p, mmu-miR-760-3p, mmu-miR-96-5p, mmu-miR-7239-3p, mmu-miR-665-3p
